Set: B-LYMPHOBLASTOID CELL
Species: Homo sapiens
Database: Enrichr library TISSUES Experimental 2025
Set type: genes or proteins expressed in a tissue or cell type
Resource: https://tissues.jensenlab.org/Search

Genes (1839):
AARS1, AARS2, AATF, ABCE1, ABCF1, ABHD14B, ABHD17A, ABI3BP, ABRACL, ACADVL, ACAP1, ACD, ACLY, ACOT13, ACSBG1, ACTN1, ACTR10, ACTR1A, ACTR1B, ACTR2, ACTR3, ADAM10, ADAR, ADD1, ADD3,
ADH5, ADIPOR1, ADIPOR2, ADNP, ADPGK, ADRM1, ADSL, AEBP1, AFF1, AFTPH, AGAP3, AGPAT1, AGPAT5, AHCY, AHCYL1, AHSA1, AIMP1, AK2, AKIRIN2, AKR1A1, AKR1B1, AKR7A2, ALAS1, ALDH18A1, ALDH9A1,
ALDOC, ALG5, ALKBH5, ALOX5AP, AMMECR1, AMZ2, ANAPC1, ANAPC11, ANAPC13, ANAPC5, ANP32A, ANP32B, ANP32E, ANXA11, ANXA4, ANXA5, ANXA6, ANXA7, AP2A1, AP2M1, AP2S1, AP3D1, AP3S1, APEH, APEX1,
APMAP, APOBEC3B, APOBEC3G, APRT, ARCN1, ARF1, ARF3, ARF4, ARF5, ARFGAP3, ARFIP2, ARGLU1, ARHGAP15, ARHGAP17, ARHGAP18, ARHGAP21, ARHGAP45, ARHGDIB, ARHGEF18, ARID1A, ARL5A, ARL6IP1, ARL6IP4, ARL6IP5, ARL8B,
ARMCX6, ARPC2, ARPC3, ARPC5, ARPP19, ARV1, ARVCF, ASAP2, ASCC3, ASF1B, ASNS, ASPM, ATF4, ATIC, ATOX1, ATP1B3, ATP2A2, ATP5F1A, ATP5F1B, ATP5F1D, ATP5F1E, ATP5IF1, ATP5MC2, ATP5MC3, ATP5MF,
ATP5MJ, ATP5MK, ATP5PB, ATP5PD, ATP5PF, ATP5PO, ATP6AP2, ATP6V0C, ATP6V0D1, ATP6V1A, ATP6V1B2, ATP6V1F, ATRAID, ATXN10, AUP1, AURKA, AURKB, AUTS2, AZIN1, B2M, BABAM1, BAG6, BANF1, BARD1, BCAS2,
BCL2A1, BCLAF1, BECN1, BHLHE40, BID, BIRC2, BIRC3, BIRC5, BLCAP, BLNK, BLOC1S1, BLOC1S6, BMAL2, BMP6, BNIP3, BNIP3L, BRD2, BRD4, BRD7, BST2, BTAF1, BTBD1, BTF3L4, BTG1, BUB1B,
BUB3, BUD23, BUD31, BZW1, C1QBP, CA14, CAB39, CACYBP, CALCOCO2, CALM1, CALM2, CALM3, CAMK2N2, CAMLG, CANX, CAP1, CAPNS1, CAPRIN1, CAPZA1, CAPZA2, CAPZB, CARHSP1, CARM1, CARS1, CBFB,
CBX1, CBX3, CBX5, CBX6, CCDC169-SOHLH2, CCDC73, CCDC85B, CCL22, CCL3, CCNB1, CCNB2, CCNC, CCND2, CCND3, CCNG1, CCNI, CCNL1, CCR7, CCT2, CCT3, CCT4, CCT5, CCT6A, CCT7, CCT8,
CD164, CD19, CD22, CD300A, CD37, CD47, CD48, CD52, CD53, CD63, CD70, CD74, CD79A, CD81, CD83, CD9, CD99, CDC123, CDC25B, CDC42, CDCA5, CDCA7L, CDIPT, CDK1, CDK2AP1,
CDK2AP2, CDK4, CDK5RAP3, CDK7, CDKN3, CDPF1, CDT1, CDV3, CEBPB, CEBPZ, CELF1, CENPH, CENPK, CENPM, CENPU, CENPV, CEP55, CETN3, CFAP20, CFAP298, CFAP45, CHAMP1, CHD4, CHMP1A, CHMP5,
CIAO2A, CIAO2B, CIMIP2A, CIRBP, CISD1, CKAP2, CKAP4, CKAP5, CKS1B, CKS2, CLIC1, CLIC6, CLNS1A, CLPP, CLSTN1, CLTA, CLTC, CLUH, CMC2, CMPK1, CMTM6, CNBP, CNDP2, CNIH1, CNN3,
CNOT1, CNOT7, COA4, COG8, COL16A1, COMMD3, COPA, COPB1, COPB2, COPG1, COPRS, COPS2, COPS3, COPS5, COPS6, COQ5, COQ9, CORO1A, CORO1C, COTL1, COX14, COX17, COX4I1, COX5A, COX5B,
COX6A1, COX6B1, COX6C, COX7A2, COX7A2L, COX7B, COX8A, COXFA4, CPOX, CPSF3, CPSF6, CR2, CRTC3, CRYZ, CS, CSE1L, CSK, CSNK1G2, CSNK2B, CSRP1, CSTB, CSTF3, CTBP1, CTCF, CTDNEP1,
CTDSP1, CTDSP2, CTDSPL2, CTNNB1, CTR9, CTSC, CTSH, CUL3, CUTA, CYB5R3, CYBA, CYBC1, CYCS, CYFIP1, CYFIP2, CYP51A1, CYSTM1, CYTIP, DAD1, DARS1, DAZAP1, DAZAP2, DCPS, DCTN2, DCTN3,
DCTN6, DCTPP1, DDAH2, DDB1, DDIT3, DDIT4, DDOST, DDTL, DDX1, DDX17, DDX18, DDX24, DDX39A, DDX3X, DDX41, DDX42, DDX46, DDX47, DDX5, DDX50, DDX54, DDX55, DEK, DENND2D, DENND4B,
DENND5A, DENR, DERA, DGUOK, DHCR7, DHFR, DHFR2, DHRS4, DHRSX, DHX15, DHX9, DKC1, DLGAP3, DLGAP5, DNAAF3, DNAJA1, DNAJA3, DNAJC5, DNASE1, DNMT1, DOCK2, DPEP2, DPM1, DPP8, DPY30,
DPYSL2, DRAM2, DRAP1, DRC2, DSG2, DSTN, DTL, DTX4, DUSP2, DUSP22, DUT, DYNLL1, DYNLRB1, DYNLT1, EBI3, ECH1, ECHS1, ECM2, EDEM1, EDF1, EED, EEF1B2, EEF1D, EEF1E1, EEF2,
EFHD2, EHD4, EIF1, EIF1AX, EIF1B, EIF2S1, EIF2S2, EIF2S3B, EIF3A, EIF3B, EIF3CL, EIF3D, EIF3E, EIF3F, EIF3G, EIF3H, EIF3I, EIF3K, EIF3L, EIF3M, EIF4A1, EIF4A2, EIF4A3, EIF4B, EIF4G1,
EIF4G2, EIF4H, EIF5, EIF5AL1, EIF6, ELAVL1, ELMO1, ELOB, ELOC, ELOVL1, ELOVL5, EMC7, EML6, ENO1, ENO2, ENOPH1, ENOSF1, ENSA, ENTPD1, ENY2, EPM2AIP1, EPRS1, EPS15, ERBIN, ERC2,
ERGIC2, ERH, ERP29, ERP44, ESCO2, ESD, ESPL1, ESRRA, ESYT1, ETFA, ETFB, EWSR1, EXOSC7, EXOSC8, EXOSC9, EZH2, EZR, F8A1, F8A3, FABP5, FADS2, FAM107B, FAM111A, FAM111B, FAM120A,
FAM133A, FAM156B, FAM32A, FAM50A, FANCL, FARSA, FARSB, FASTKD1, FAU, FBL, FBXO7, FCER2, FCMR, FCRLA, FDFT1, FDPS, FDX1, FEN1, FGR, FIBP, FKBP1A, FKBP1C, FKBP2, FKBP3, FKBP4,
FLNA, FLOT1, FLYWCH2, FMNL3, FNBP1, FNTA, FOLR2, FRG1, FSCN1, FTH1, FUBP1, FUNDC1, FUS, FXR1, FYN, G3BP1, G3BP2, GABARAP, GABARAPL2, GABBR1, GADD45A, GADD45GIP1, GANAB, GAR1, GAREM2,
GARS1, GATM, GBE1, GCH1, GCN1, GCSH, GDI2, GFPT1, GGACT, GGCT, GGH, GHITM, GHR, GIMAP6, GINM1, GINS1, GLO1, GLOD4, GLRX5, GM2A, GMNN, GMPS, GNAI2, GNAI3, GNB1,
GNG5, GNL1, GNL2, GNL3, GNPAT, GOLGA7, GOLPH3, GOLT1A, GORASP2, GOT2, GPBP1, GPN1, GPX3, GPX4, GRB2, GRHPR, GRID2, GRINA, GRN, GRPEL1, GRTP1, GSDME, GSE1, GSPT1, GSTO1,
GSTP1, GTF2A2, GTF2E2, GTF2H5, GTF2I, GTF3C2, GTPBP4, GUCD1, GUCY1B1, GUK1, GUSB, GYG1, GYPC, H1-2, H2AC21, H2AX, H2AZ1, H2AZ2, H2BC12, H3-3B, H3-5, H4C15, HADH, HADHA, HADHB,
HAT1, HAX1, HCLS1, HDAC1, HDAC2, HDAC3, HDDC2, HDHD5, HERPUD1, HEXB, HIF1A, HIGD1A, HINT1, HLA-DMA, HLA-DMB, HLA-DPA1, HLA-DQA1, HLA-DQA2, HLA-DQB2, HLA-DRA, HLA-DRB3, HLA-E, HMG20A, HMGA1, HMGB2,
HMGCS1, HMGN1, HMGN3, HMGN4, HMMR, HNRNPA0, HNRNPA2B1, HNRNPA3, HNRNPAB, HNRNPC, HNRNPD, HNRNPDL, HNRNPF, HNRNPH1, HNRNPH2, HNRNPH3, HNRNPK, HNRNPL, HNRNPM, HNRNPR, HNRNPU, HNRNPUL1, HPRT1, HSD17B12, HSP90AA1,
HSP90AB1, HSP90B1, HSPA14, HSPA4, HSPA5, HSPA8, HSPA9, HSPD1, HSPE1, HSPH1, HYOU1, IARS1, IARS2, ID2, IDH1, IDH2, IDH3B, IER2, IER3, IER5, IFI16, IFI30, IFI44L, IFITM1, IFNGR1,
IFNGR2, IGBP1, IGF2BP3, IL18BP, IL21R, IL2RB, IL2RG, IL32, IL4I1, ILF3, ILK, IMMT, IMP4, IMPA1, INAVA, INO80B, INPP5D, INSIG1, INTS10, IPCEF1, IPO5, IRAG2, IRAK1, IRF3, IRF4,
IRF7, IRF8, ISCA2, ISCU, ISG15, ITGB7, ITM2C, JPT1, JTB, JUND, JUP, KARS1, KCMF1, KCNAB2, KCTD5, KDM3A, KGD4, KHDC4, KHDRBS1, KHSRP, KIAA1143, KIF11, KIF14, KIF20A, KIF20B,
KIF23, KIF2C, KIF5B, KLHL9, KMT2E, KMT5C, KPNA2, KPNA3, KPNB1, KTN1, KYNU, LAMTOR1, LAMTOR5, LAP3, LAPTM4A, LAPTM5, LARP1, LAS1L, LASP1, LBHD1, LBR, LCK, LDHA, LDHD, LENG1,
LENG8, LGALS1, LIME1, LIMS1, LIMS4, LITAF, LMNA, LMNB1, LONP1, LPXN, LRPPRC, LRRC40, LRRC47, LRRC59, LRRC8D, LRRFIP1, LSAMP, LSM1, LSM12, LSM2, LSM3, LSM4, LSM5, LSM6, LSM7,
LSM8, LSMEM2, LSP1, LTA, LTA4H, LUC7L3, LY75-CD302, LY86, LYPLA1, MACROH2A1, MAD2L1, MAEA, MAGED1, MAGOHB, MAIP1, MANF, MAP1LC3B, MAP2K2, MAP2K3, MAP4K1, MAPK1IP1L, MAPK6, MAPKAPK3, MAPRE1, MARCKS,
MAT2A, MAT2B, MBNL1, MCCC1, MCCD1, MCL1, MCM3, MCM4, MCM5, MCM6, MCM7, MCRIP2, MCTS1, MCUR1, MDH2, MEA1, MED10, MED28, MELK, MEPCE, METAP1, METAP2, METTL26, METTL5, METTL9,
MGLL, MGST1, MGST3, MICB, MICOS13, MIEN1, MKI67, MKNK2, MKRN2, MLEC, MLF2, MLH1, MMADHC, MMD, MMS19, MND1, MOAP1, MOB1A, MOGAT1, MORF4L1, MORF4L2, MPC1, MPC2, MRFAP1, MRM2,
MRPL11, MRPL14, MRPL15, MRPL17, MRPL18, MRPL20, MRPL23, MRPL3, MRPL30, MRPL39, MRPL4, MRPL40, MRPL41, MRPL42, MRPL45, MRPL52, MRPL57, MRPS10, MRPS15, MRPS18B, MRPS25, MRPS26, MRPS27, MRPS33, MRPS35,
MRPS5, MRPS7, MSL1, MSMO1, MSN, MTCH1, MTCH2, MTDH, MTHFD1, MTHFD2, MTIF3, MTMR4, MTPN, MUSK, MX1, MYBL2, MYC, MYD88, MYDGF, MYH9, MYL12A, MYL12B, MYL6, MYL6B, MYO10,
MYRF, NAA10, NAA50, NAB2, NAE1, NAMPT, NAP1L1, NARS1, NASP, NAT10, NAXD, NCBP2, NCF4, NCK2, NCOA4, NDUFA1, NDUFA10, NDUFA11, NDUFA12, NDUFA13, NDUFA2, NDUFA9, NDUFAB1, NDUFAF3, NDUFB1,
NDUFB10, NDUFB11, NDUFB2, NDUFB3, NDUFB4, NDUFB5, NDUFB6, NDUFB8, NDUFB9, NDUFC1, NDUFC2, NDUFS1, NDUFS2, NDUFS3, NDUFS4, NDUFS5, NDUFS6, NDUFS7, NDUFS8, NDUFV1, NDUFV2, NEDD8, NEK6, NEK7, NELFE,
NFE2L1, NFKB1, NFKBIA, NFKBIE, NGLY1, NGRN, NHP2, NIFK, NIPSNAP1, NIT2, NME2, NME4, NME7, NMI, NMT1, NOAZFP, NOB1, NOL11, NOL7, NOLC1, NONO, NOP10, NOP2, NOP53, NOP56,
NPC2, NPM1, NR3C1, NRDC, NREP, NSA2, NSD2, NSRP1, NT5DC2, NUCKS1, NUDT21, NUF2, NUP107, NUP153, NUP210L, NUP37, NUP43, NUP50, NUP93, NUSAP1, NUTF2, NXF3, OAZ1, OAZ2, OCIAD1,
OFD1, OLA1, OVOL3, OXA1L, OXCT1, OXSR1, P3H2, P4HA1, P4HB, PA2G4, PABPC4, PACSIN2, PAG1, PAGE1, PAICS, PALM2AKAP2, PANK2, PAPOLA, PAPSS1, PARK7, PARP1, PARP10, PAX5, PBK, PCBP1,
PCBP2, PCCB, PCDHB11, PCK2, PCLAF, PCM1, PCMT1, PCNA, PCNP, PDAP1, PDCD10, PDCD4, PDCD5, PDCD6IP, PDHA1, PDHB, PDIA3, PDIA4, PDIA6, PDLIM1, PDXDC1, PDZD9, PEBP1, PEF1, PFAS,
PFDN2, PFDN5, PFKL, PFKM, PFKP, PFN1, PGAM4, PGAP2, PGK1, PGLS, PGM1, PGRMC1, PHB1, PHB2, PHPT1, PIGP, PIH1D1, PIP4K2A, PITPNB, PITPNM1, PJA2, PJVK, PKM, PLA1A, PLAC8,
PLCD3, PLCG2, PLCXD1, PLEK, PLEKHA7, PLIN3, PLIN4, PLP2, PMAIP1, PMPCB, PMVK, PNN, PNPO, POGZ, POLD1, POLE3, POLR1A, POLR2B, POLR2E, POLR2F, POLR2G, POLR2H, POLR2K, POLR2L, POLR3H,
POLR3K, POMP, POP5, POU2AF1, PP2D1, PPA1, PPA2, PPHLN1, PPIB, PPIF, PPIH, PPIL3, PPM1A, PPM1G, PPP1CC, PPP1R11, PPP1R7, PPP2CA, PPP2CB, PPP2R1A, PPP2R5E, PPP6C, PPP6R1, PPT1, PPY,
PRAM1, PRC1, PRCC, PRCP, PRDX1, PRDX2, PRDX3, PRDX4, PRDX5, PRELID1, PRICKLE4, PRKAR1A, PRKCB, PRMT1, PRMT5, PRPF19, PRPF40A, PRPF8, PRPS1L1, PRPSAP2, PRR13, PRRC2C, PSAT1, PSIP1, PSMA1,
PSMA2, PSMA3, PSMA4, PSMA5, PSMA6, PSMB1, PSMB10, PSMB2, PSMB3, PSMB4, PSMB5, PSMB6, PSMB7, PSMB8, PSMB9, PSMC1, PSMC2, PSMC3, PSMC4, PSMC5, PSMC6, PSMD1, PSMD10, PSMD14, PSMD2,
PSMD3, PSMD4, PSMD6, PSMD7, PSMD8, PSME1, PSME2, PSMF1, PSMG1, PSMG2, PTBP1, PTDSS1, PTGES3, PTP4A2, PTPN6, PTPN7, PTRH2, PUDP, PUF60, PUM1, PUM2, PUM3, PWP1, PYM1, QARS1,
RAB10, RAB11A, RAB1A, RAB1B, RAB23, RAB27A, RAB8A, RAB9A, RAC2, RACGAP1, RACK1, RAD21, RAD23A, RAD23B, RAD9A, RAI1, RAN, RANBP1, RANGAP1, RAP1A, RAP1B, RAP1GDS1, RASSF2, RASSF3, RBBP4,
RBBP7, RBBP8, RBFOX2, RBIS, RBM14-RBM4, RBM17, RBM25, RBM3, RBM38, RBM39, RBM42, RCCD1, RCSD1, RECQL, REPIN1, RETSAT, RFC3, RFC4, RFTN1, RFX5, RGS1, RHNO1, RHOA, RHOC, RIBC1,
RING1, RMDN1, RNASE1, RNASEH2C, RNF187, RNF4, RNF44, RNPEP, RNPS1, RO60, ROCK1, ROMO1, RPA3, RPAIN, RPIA, RPL10A, RPL11, RPL14, RPL18, RPL18A, RPL19, RPL22, RPL23, RPL26L1, RPL27,
RPL27A, RPL28, RPL30, RPL32, RPL34, RPL35, RPL35A, RPL36, RPL36A, RPL36AL, RPL37, RPL37A, RPL39, RPL4, RPL5, RPL6, RPL8, RPL9, RPLP0, RPLP1, RPLP2, RPN1, RPN2, RPS11, RPS13,
RPS14, RPS15, RPS15A, RPS16, RPS17, RPS18, RPS19, RPS21, RPS23, RPS24, RPS25, RPS26, RPS27A, RPS27L, RPS28, RPS29, RPS3, RPS3A, RPS4X, RPS5, RPS6, RPS6KA1, RPS7, RPS8, RPS9,
RPUSD3, RRAGA, RRM1, RRM2, RRS1, RSF1, RSL24D1, RSPH10B, RSRC2, RTCB, RTN3, RTN4, RTN4IP1, RTRAF, RUNX3, RWDD1, S100A11, S100A4, S100A9, SAE1, SAFB, SAMD11, SAMM50, SAMSN1, SAP18,
SARAF, SARNP, SARS1, SART1, SART3, SASH3, SCAMP2, SCAMP3, SCD, SCFD1, SCOC, SCRN1, SDF4, SDHB, SDHD, SEC11A, SEC11C, SEC13, SEC14L2, SEC24C, SEC31A, SEC61A1, SEC61B, SEC61G, SEC62,
SELENOF, SELENOK, SELENOS, SELENOT, SELL, SEMA4A, SEMA4D, SEPTIN2, SEPTIN6, SEPTIN7, SEPTIN9, SERBP1, SERF1A, SERINC3, SERP1, SERPINA1, SET, SETD3, SF1, SF3A1, SF3B1, SF3B2, SF3B3, SF3B5, SF3B6,
SFPQ, SFT2D1, SFTPA2, SH2B2, SH2B3, SH3BGRL, SH3BGRL3, SH3GLB1, SH3KBP1, SHLD2, SHMT2, SHOC2, SINHCAF, SKIC8, SKP1, SLAMF1, SLBP, SLC15A4, SLC1A5, SLC20A1, SLC25A1, SLC25A11, SLC25A18, SLC25A21, SLC25A3,
SLC25A36, SLC25A46, SLC25A5, SLC25A6, SLC35E2B, SLC38A1, SLC38A2, SLC39A6, SLC3A2, SLC43A3, SLC50A1, SLC6A17, SLC7A1, SLC7A5, SLC7A8, SLIRP, SLTM, SMARCA5, SMARCE1, SMC1A, SMC4, SMDT1, SMPD4, SNAPIN, SNF8,
SNRNP200, SNRNP25, SNRNP40, SNRNP48, SNRNP70, SNRPA, SNRPA1, SNRPB, SNRPB2, SNRPC, SNRPD2, SNRPD3, SNRPF, SNRPG, SNU13, SNW1, SNX10, SNX17, SNX22, SNX25, SNX32, SNX5, SOAT1, SOAT2, SOD1,
SON, SORL1, SP3, SPAG5, SPAG7, SPATA20, SPATA9, SPATS2L, SPCS1, SPCS2, SPG21, SPTBN1, SQLE, SQOR, SREK1, SRGN, SRI, SRMS, SRP14, SRP19, SRP54, SRP68, SRP72, SRP9, SRPK3,
SRPRA, SRRM1, SRRM2, SRRT, SRSF1, SRSF11, SRSF2, SRSF3, SRSF4, SRSF5, SRSF9, SSB, SSBP1, SSR1, SSR2, SSR4, SSRP1, ST13, STAG2, STARD7, STAT1, STAU1, STIP1, STK26, STOML2,
STX8, SUB1, SUCLG1, SUGT1, SUMO1, SUMO2, SUPT16H, SUPV3L1, SUZ12, SWAP70, SYNCRIP, SYNGAP1, SYPL1, SYVN1, TACC1, TACC3, TAF15, TAF7, TAF9, TALDO1, TAPBP, TARS1, TATDN1, TAX1BP1, TBC1D9B,
TBCA, TBCB, TBK1, TCEA1, TCERG1, TCF25, TCL1A, TDP2, TELO2, TENT4A, TERF2IP, TEX19, TEX35, TFDP1, TFPT, TFRC, TGFB1, THOC2, THOC3, THOC7, TIAL1, TIMM13, TIMM21, TIMM8B, TIMM9,
TIMMDC1, TIMP1, TJP2, TK1, TKT, TLE5, TLNRD1, TM9SF2, TM9SF3, TMA7, TMBIM6, TMED10, TMED2, TMED9, TMEM109, TMEM123, TMEM126A, TMEM126B, TMEM131L, TMEM147, TMEM14B, TMEM203, TMEM214, TMEM230, TMEM243,
TMEM248, TMEM59, TMEM70, TMEM97, TMSB10, TMSB4X, TMX1, TNFAIP3, TNFAIP8, TNFRSF10B, TNPO1, TOMM20, TOMM22, TOMM40, TOMM7, TOMM70, TOP1, TOP2A, TOR3A, TP53, TP53RK, TPD52, TPD52L1, TPI1, TPM4,
TPR, TPT1, TPX2, TRA2B, TRAM1, TRAPPC2L, TRAPPC4, TRAPPC8, TRIAP1, TRIB3, TRIM22, TRIM28, TRIM44, TRIP12, TRIR, TSC22D3, TSEN15, TSG101, TSLIG3A, TTBK1, TTC19, TUBA1A, TUBA4A, TUBB, TUBG1,
TUFM, TXN2, TXNDC17, TXNIP, TXNL1, TXNL4A, TXNRD1, TYK2, TYMS, U2AF1, U2SURP, UBA1, UBA2, UBA52, UBB, UBC, UBE2A, UBE2C, UBE2D2, UBE2D3, UBE2E1, UBE2E3, UBE2G1, UBE2I, UBE2L5,
UBE2L6, UBE2M, UBE2Q1, UBE2R2, UBE2S, UBE2T, UBE2V1, UBE2V2, UBE2Z, UBE4A, UBL5, UBR7, UCHL1, UCK2, UCP2, UFC1, UFD1, UGP2, UNC13C, UNG, UQCR10, UQCRB, UQCRC1, UQCRC2, UQCRFS1,
UQCRH, UQCRQ, USO1, USP1, USP11, USP14, USP47, USP48, USP7, USP9X, UTP18, VAMP7, VAMP8, VBP1, VCL, VCP, VDAC1, VDAC3, VIM, VIRMA, VKORC1, VMP1, VOPP1, VPS26A, VPS28,
VPS4A, VPS51, VPS52, VRK1, VSIG2, WARS1, WASF2, WBP11, WDR1, WDR12, WDR26, WDR45B, WDR54, WDR55, WDR6, WDR77, WDR82, WDR83OS, WIPF1, WIPI2, WNK4, WNT3A, XPNPEP1, XPNPEP3, XPO1,
XPOT, XRCC5, XRCC6, XRN2, YARS1, YBX1, YBX3, YME1L1, YTHDC1, YTHDF1, YTHDF2, YWHAB, YWHAE, YWHAH, YWHAQ, YWHAZ, YY1, ZBED1, ZBTB1, ZC3H11A, ZC3H15, ZC3H4, ZCCHC9, ZCRB1, ZFAND2B,
ZFAND5, ZFAND6, ZFP36, ZMAT2, ZMIZ1, ZMYND11, ZNF146, ZNF207, ZNF28, ZNF706, ZNF786, ZNHIT3, ZRANB2, ZWINT
